Organism: Schizosaccharomyces pombe
Source: PomBase single-locus phenotype annotations

Genes whose perturbation gives this phenotype (1):
- bgs1 (primary septum and spore wall linear 1,3-beta-glucan synthase catalytic subunit Bgs1): cps1-N12 (unknown, Not assayed or wild type, microscopy) PMID:10503548

Further genes annotated to more specific terms (9):
- act1 (actin)
- cdc16 (two-component GAP Cdc16)
- cdc3 (profilin)
- cdc8 (tropomyosin)
- nuc2 (anaphase-promoting complex TPR lobe subcomplex subunit Apc3)
- pck1 (protein kinase C (PKC)-like Pck1)
- rad24 (14-3-3 protein Rad24)
- sid2 (serine/threonine protein kinase (NDR family) Sid2)
- stg1 (SM22/transgelin-like actin-modulating protein Stg1)

Phenotype: swollen multinucleate vegetative cell
A cell phenotype observed in the vegetative growth phase of the life cycle in which a cell contains more than one nucleus and has a larger volume than normal.
Identifier: FYPO:0004257
Synonyms: multinucleate cell with increased cell volume; swollen multinucleate cell during vegetative growth
Parent terms: is a multinucleate vegetative cell; is a swollen vegetative cell
Child terms with annotated genes: swollen elongated multinucleate aseptate vegetative cell (5); inviable after spore germination, without cell division, swollen binucleate cell with central constriction (3); branched, swollen, elongated, multinucleate vegetative cell (2)
